GOBP_MITOCHONDRION_ORGANIZATION
Mus musculus, MSigDB 2026.2.Mm, GO biological process

mitochondrion organization

Exact source: GO:0007005

Members (470):
2610042L04Rik, 4930550C14Rik, Abcc9, Abcg2, Acaa2, Acad9, Adck1, Adgrg6, Afg1l, Afg3l1, Afg3l2, Agk, Agtpbp1, Aifm1, Aifm2, Akt1, Akt3, Apoo, Apool, Armcx3, Arrb2, Atad3a, Atf2, Atf4, Atg3,
Atg7, Atp13a2, Atp23, Atp2a1, Atp5f1d, Atp5if1, Atp7a, Atpaf1, Atpaf2, AU015836, Aurka, Bad, Bak1, Bax, Bbc3, Bcl2, Bcl2a1a, Bcl2a1d, Bcl2l1, Bcl2l10, Bcl2l11, Bcl2l13, Bcl2l2, Bcs1l, Bid,
Bik, Bloc1s2, Bmf, Bnip3, Bnip3l, Bok, Borcs5, Camk2a, Camkmt, Capn10, Casp2, Casp6, Cav2, Ccar2, Ccdc188, Ccdc93, Cck, Cd24a, Cdk5, Cebpa, Cep89, Cert1, Cfh, Chchd10, Chchd2,
Chchd3, Chchd4, Chchd6, Chchd7, Cibar1, Ckmt1, Cln8, Cluh, Cmc1, Cntnap1, Cntnap2, Coa3, Coa4, Coa5, Coa6, Coa7, Coa8, Col6a1, Coq7, Cox10, Cox11, Cox14, Cox16, Cox17, Cox18,
Cox19, Cox20, Cox7a1, Cox7a2l, Cp, Cryaa, Cstad, Ctcf, Cxadr, Cyrib, Dap3, Dcaf11, Dcn, Dctn6, Ddhd1, Ddhd2, Dhodh, Dmac1, Dmac2, Dnaja3, Dnajc11, Dnm1l, Dram1, E130311K13Rik, Ecsit,
Edn1, Ednra, Eif2ak3, Eif2s1, Endog, Enpp1, Ep300, Epas1, Epm2a, Erbb4, Eya2, Fam162a, Fam210a, Fam3a, Fancg, Fas, Fastkd3, Fbxo24, Fez1, Fis1, Flvcr2, Fmc1, Foxred1, Fsip1, Fundc1,
Fxn, Fzd9, Gabpb1, Gba1, Gclc, Gclm, Gdap1, Ggct, Ggnbp1, Ghitm, Gimap6, Gm45799, Gm45837, Golph3, Gper1, Gpx1, Gsk3a, Gsk3b, Gtpbp8, Gzmk, Hdac6, Hgf, Higd1a, Higd1b, Higd1c,
Higd2a, Hip1r, Hk2, Hmgcl, Hrk, Hsd17b10, Hspa1a, Hspd1, Htra2, Htt, Huwe1, Ier3, Igf1, Igtp, Immp2l, Immt, Inf2, Irgm1, Irgm2, Jtb, Jun, Kdr, Kif28, Letm1, Letm2,
Letmd1, Lig3, Lipa, Lmna, Lncbate1, Lonp1, Lpin1, Lrrk2, Lyrm2, Lyrm7, Maip1, Man2a1, Map3k1, Mapk9, Mapt, Marchf5, Marcks, Mcl1, Mcu, Mdrl, Mff, Mfn1, Mfn2, Mfsd14a, Mfsd8,
Mgarp, Micos10, Micos13, Micu1, Mief1, Mief2, Miga1, Miga2, Mir133a-1hg, Mir351, Mir361, Mir539, Mir668, Mllt11, Mmp9, Moap1, Mpv17l, Mrpl15, Mrpl17, Mrpl39, Msto1, mt-Nd1, mt-Nd2, mt-Nd4, mt-Nd5,
mt-Nd6, Mtch1, Mtch2, Mtfp1, Mtfr1, Mtfr1l, Mtfr2, Mtln, Mtm1, Mtnap1, Mtx1, Mtx2, Mtx3, Mul1, Mup1, Mup11, Mup2, Mup3, Mup4, Mup5, Myc, Myh14, Myo19, Naif1, Ndufa13,
Ndufa6, Ndufaf1, Ndufaf2, Ndufaf3, Ndufaf4, Ndufaf5, Ndufaf6, Ndufaf7, Ndufaf8, Ndufc2, Ndufs1, Ndufs2, Ndufs3, Ndufs4, Ndufs5, Ndufs6, Ndufs7, Ndufs8, Nectin2, Nipsnap2, Nme3, Noa1, Nol3, Nptx1, Nrf1,
Nsun7, Nubpl, Ociad2, Oma1, Opa1, Opa3, Oxa1l, P2rx7, Pank2, Park7, Parl, Parp1, Pet100, Pet117, Pex5, Pgam5, Phb1, Phb2, Pid1, Pim2, Pink1, Pisd, Pkd1, Pla2g6, Plaur,
Pld6, Plec, Plscr3, Pmaip1, Pnkd, Pnp, Pnpt1, Poldip2, Polg2, Pparg, Ppargc1a, Ppif, Ppm1k, Ppp2cb, Ppp2r2b, Prdx3, Prelid1, Prelid3b, Prkaa1, Prkaa2, Prkn, Prmt6, Prnp, Proca1, Psmd10,
Ptcd2, Ptpmt1, Pum2, Pycard, Pyroxd2, Rab29, Rab32, Rab38, Rab3a, Rab5if, Rala, Ralbp1, Rap1gds1, Rcc1l, Rhot1, Rhot2, Rnf7, Romo1, Samm50, Sco1, Sco2, Sdhaf1, Sdhaf2, Sdhaf3, Sdhaf4,
Selenon, Septin4, Sesn2, Sfn, Sh3glb1, Sharpin, Sirt3, Sirt7, Siva1, Slc22a5, Slc25a33, Slc25a36, Slc25a4, Slc25a46, Slc25a5, Slc30a9, Slc35f6, Slirp, Smad3, Smim20, Snca, Sod2, Spata18, Spata19, Spg7,
Spire1, Ssbp1, Stard7, Stat2, Stmp1, Stoml2, Stox1, Stpg1, Supv3l1, Surf1, Taco1, Tafazzin, Tert, Tfam, Tfrc, Them4, Thg1l, Timm10, Timm13, Timm21, Timm22, Timm29, Timm50, Timm8a1, Timm9,
Timmdc1, Tmem102, Tmem11, Tmem126a, Tmem126b, Tmem135, Tmem14a, Tmem186, Tmem223, Tmem242, Tmem70, Tmx2, Tnfsf10, Tomm22, Tomm40, Tomm70a, Trabd, Triap1, Trmt10b, Trp53, Trp73, Ttc19, Tug1, Ucp2, Uqcc1,
Uqcc2, Uqcc3, Uqcc4, Uqcc5, Uqcc6, Uqcrc1, Usp30, Vat1, Vdac2, Vps13a, Vps13c, Vps13d, Vps35, Vps54, Wasf1, Wdr35, Wdr81, Yme1l1, Yy1, Zfp13
